# e14 Del iModulon

Organism: Escherichia coli K-12 MG1655
Source: iModulonDB, dataset precise1k
Method: independent component analysis of an RNA expression compendium
Expression variance explained: 0.29%

Member genes:
- ymfD (b1137): e14 prophage; putative SAM-dependent methyltransferase [Coenzyme transport and metabolism]
- ymfE (b1138): e14 prophage; uncharacterized protein YmfE
- lit (b1139): e14 prophage; cell death peptidase Lit [Post-translational modification, protein turnover,and chaperones]
- intE (b1140): e14 prophage; putative integrase [Replication, recombination and repair]
- xisE (b1141): e14 prophage; putative excisionase [Function unknown]
- ymfI (b1143): e14 prophage; protein YmfI
- ymfJ (b1144): e14 prophage; protein YmfJ
- ymfK (b1145): e14 prophage; putative repressor protein YmfK [Transcription]
- tfaP (b1155): e14 prophage; putative tail fiber assembly protein TfaP [Function unknown]
- tfaE (b1156): e14 prophage; putative tail fiber assembly protein TfaE [Function unknown]
- mcrA (b1159): e14 prophage; 5-methylcytosine-specific restriction enzyme McrA [Defense mechanisms]
- iraM (b1160): anti-adaptor protein IraM, inhibitor of sigma(S) proteolysis [Transcription]
- crp (b3357): DNA-binding transcriptional dual regulator CRP [Transcription]
- icdC (b4519): protein IcdC [Energy production and conversion]

Function: Unknown
Category: Uncharacterized
